# stimulator

Organism: Homo sapiens
Source: Harmonizome dataset GeneRIF Biological Term Annotations
Set type: biological term
Association: gene-biological term associations from literature-supported statements describing functions of genes
Measurement: association by literature curation

Genes (81):
ADIPOQ, ADRB2, AKT1, ATP2A2, BDNF, BSG, CBX4, CD180, CD276, CGAS, CHUK, CLCN2, COL1A1, COL3A1, COL6A1, CXCL14, DAP3, DHX9, EGFR, EGR1, FGF7, GFER, GNRHR, GPNMB, GUCY1A1,
HSP90AA2P, HTT, IBSP, ID2, IFNG, IGFBP3, IL13, IL1B, IL21, IL31, IL6, ITGAL, KIR3DS1, LPAR1, MAP3K7, MAPK14, MAVS, MED28, MTA1, MTOR, NFATC2, NFKB1, PCYT2, PIKFYVE, PPP3CA,
PRKG1, PTGS2, RARRES2, RFPL3, RHOA, RIN3, RLN1, S100A2, SEMA7A, SERPINE1, SFRP2, SGK1, SIRPA, SIRPB2, SIX3, SNCA, SRF, STING1, TAC1, TGFA, THBS3, TLR3, TLR9, TNF, TNFRSF13C,
TNFSF13B, TP63, TRH, TXN, VEGFA, WNT5A
